Organism: Mus musculus
Source: Enrichr library KEGG 2019 Mouse
Set type: genes taking part in a curated pathway
Resource: https://www.kegg.jp/

Genes (22):
Exo1 Lig1 Mlh1 Mlh3 Msh2 Msh3 Msh6 Pcna Pms2 Pold1 Pold2 Pold3 Pold4 Rpa2 Rfc2 Rfc3 Rfc4 Rfc5 Rpa1 Rpa3 Rfc1 Ssbp1

Gene list: Mismatch repair
